# Glucosylceramide (d18:1/22:0)

Organism: Homo sapiens
Source: Harmonizome dataset HMDB Metabolites of Enzymes
Set type: metabolite
Association: protein-metabolite associations by manual literature curation
Measurement: association by literature curation

Genes (61):
CD1A, PIGL, PIGB, PIGW, ACER2, PIGQ, ABCA7, SMPD3, PIGA, SMPD2, PIGC, PIGH, UGCG, CERS1, PIGU, PIGV, PIGT, LCT, NPC2, CERS5, PIGX, KLRB1, GALC, CD1D, GPAA1,
PIGY, PIGF, CD1E, GBGT1, PIGN, PIGG, SMPD4, PRKAA1, GLTP, PIGZ, ASAH1, ASAH2B, CD1C, CERT1, PIGK, B3GALT5, B4GALT6, PLEKHA8, GLTPD2, GBA1, PIGS, LBP, SMPD1, GBA2, GLB1,
PLEKHA8P1, CD1B, B3GNT5, PIGO, ACER1, CPTP, PIGM, ENPP7, PIGP, GM2A, ASAH2

Link: http://www.hmdb.ca/metabolites/HMDB04974
